Gene set: BCHE
Species: Homo sapiens
Database: Harmonizome dataset Pathway Commons Protein-Protein Interactions
Description: butyrylcholinesterase. Mutant alleles at the BCHE locus are responsible for suxamethonium sensitivity. Homozygous persons sustain prolonged apnea after administration of the muscle relaxant suxamethonium in connection with surgical anesthesia. The activity of pseudocholinesterase in the serum is low and its substrate behavior is atypical. In the absence of the relaxant, the homozygote is at no known disadvantage. [provided by RefSeq, Jul 2008] (NCBI Entrez Gene Database, 590)
Link: http://www.ncbi.nlm.nih.gov/gene/590
Set type: interacting protein
Association: protein-protein associations from low-throughput or high-throughput protein-protein interaction data
Measurement: association by data aggregation

Genes (3):
COLQ, GHRL, SLC5A7
